GO term: cell cycle G1/S phase transition
Species: Mus musculus
Database: Gene Ontology annotations
Description: The cell cycle process by which a cell in G1 phase commits to S phase.
Identifier: GO:0044843
Parent terms: is a cell cycle phase transition
Child terms with annotated genes: G1/S transition of mitotic cell cycle (78)
Aspect: biological process
Evidence codes: IEA electronic annotation; ISO sequence orthology; ISS sequence or structural similarity

Genes annotated directly (4):
- Map3k11 (mitogen-activated protein kinase kinase kinase 11): involved in, ISO
- Ccna2 (cyclin A2): involved in, ISS; IEA; ISO
- Npat (nuclear protein in the AT region): involved in, IEA; ISO
- Hinfp (histone H4 transcription factor): involved in, ISS; IEA; ISO

Further genes annotated to more specific terms (76):
Myc, Taf10, Ccnb1, Plk2, Usp29, Ccne2, Nasp, Camk2a, Rhou, Rgcc, Ppp3ca, Cdk1, Cdkn1b, Cdk4, Ccnd2, Cacul1, E2f3, Mnat1, Usp26, Ccna1, Usp37, Ccnj, Ccnb3, Id4, Usp38,
Gsk3b, Plk3, Eif4ebp1, Eif4e, Hspa8, Lats1, Itgb1, Ccng2, Abcg2, Ccni, Phf8, Tcf19, Iqgap3, Ccnjl, Rbbp8, Skp2, Gpr132, Trim71, Anp32b, Ccnd1, Rps6, Camk2d, Fbxw7, Myb, Ppp6c,
Camk2b, Ambra1, Fbxo43, Rcc1, E2f5, Ccnd3, Rb1, Ccno, Pole, Nfatc1, Cdc25a, Cables1, Ccne1, Rbx1, Pias1, Cdk6, Ccng1, Acvr1b, Ccnb2, Cdk2, Lats2, Spdya, Rps6kb1, Pim2, Camk2g,
Ccnf
